Organism: Danio rerio
Source: Gene Ontology annotations
Aspect: molecular function
Evidence codes: IBA biological aspect of ancestor; IDA direct assay

Genes annotated directly (3):
- npy: enables, IDA PMID:23508731; IBA
- pyya (peptide YYa): enables, IDA PMID:23508731; IBA
- pyyb (peptide YYb): enables, IBA

GO term: neuropeptide Y receptor binding
Binding to a neuropeptide Y receptor.
Identifier: GO:0031841
Synonyms: NPY receptor binding
Parent terms: is a neuropeptide receptor binding
Child terms with annotated genes: type 2 neuropeptide Y receptor binding (3); type 4 neuropeptide Y receptor binding (1)
